Organism: Mus musculus
Source: miEAA, GO Annotations indirect mature

microRNAs (63):
- mmu-miR-10a-5p
- mmu-miR-10b-5p
- mmu-miR-1192
- mmu-miR-1195
- mmu-miR-124-3p
- mmu-miR-126a-5p
- mmu-miR-129-5p
- mmu-miR-137-3p
- mmu-miR-139-5p
- mmu-miR-15a-5p
- mmu-miR-17-5p
- mmu-miR-181a-5p
- mmu-miR-185-5p
- mmu-miR-1912-3p
- mmu-miR-1933-3p
- mmu-miR-1934-5p
- mmu-miR-1971
- mmu-miR-1981-5p
- mmu-miR-204-5p
- mmu-miR-214-3p
- mmu-miR-21a-5p
- mmu-miR-22-3p
- mmu-miR-24-3p
- mmu-miR-26a-5p
- mmu-miR-27a-5p
- mmu-miR-290a-5p
- mmu-miR-292a-5p
- mmu-miR-297a-5p
- mmu-miR-297b-5p
- mmu-miR-297c-5p
- mmu-miR-298-5p
- mmu-miR-3059-5p
- mmu-miR-3064-3p
- mmu-miR-3065-5p
- mmu-miR-3089-5p
- mmu-miR-3097-3p
- mmu-miR-3110-5p
- mmu-miR-338-3p
- mmu-miR-3473a
- mmu-miR-34a-5p
- mmu-miR-34b-5p
- mmu-miR-434-3p
- mmu-miR-466d-5p
- mmu-miR-466i-5p
- mmu-miR-466k
- mmu-miR-466l-5p
- mmu-miR-467b-5p
- mmu-miR-467e-5p
- mmu-miR-467h
- mmu-miR-483-5p
- mmu-miR-495-3p
- mmu-miR-5119
- mmu-miR-5125
- mmu-miR-5135
- mmu-miR-541-5p
- mmu-miR-546
- mmu-miR-675-3p
- mmu-miR-709
- mmu-miR-717
- mmu-miR-7b-5p
- mmu-miR-882
- mmu-miR-9-5p
- mmu-miR-92a-3p

microRNA set: negative regulation of cytokine production involved in inflammatory response (GO:1900016)
